# Miyoshi myopathy

Organism: Homo sapiens
Source: miEAA, MNDR precursor

microRNAs (60):
- hsa-mir-34a
- hsa-mir-18b
- hsa-mir-139
- hsa-mir-100
- hsa-mir-224
- hsa-let-7b
- hsa-mir-379
- hsa-mir-495
- hsa-mir-148a
- hsa-mir-28
- hsa-mir-125a
- hsa-mir-485
- hsa-mir-381
- hsa-mir-376c
- hsa-mir-143
- hsa-mir-181a-1
- hsa-mir-214
- hsa-mir-221
- hsa-mir-324
- hsa-mir-154
- hsa-mir-132
- hsa-mir-21
- hsa-mir-382
- hsa-mir-222
- hsa-mir-223
- hsa-mir-103a-1
- hsa-let-7i
- hsa-mir-489
- hsa-let-7e
- hsa-mir-24-1
- hsa-mir-145
- hsa-mir-299
- hsa-mir-26b
- hsa-mir-151a
- hsa-mir-155
- hsa-mir-302c
- hsa-mir-146b
- hsa-mir-107
- hsa-mir-206
- hsa-mir-195
- hsa-mir-501
- hsa-mir-126
- hsa-mir-409
- hsa-mir-146a
- hsa-mir-99b
- hsa-mir-10b
- hsa-mir-335
- hsa-mir-130a
- hsa-let-7c
- hsa-mir-424
- hsa-mir-210
- hsa-mir-140
- hsa-mir-487b
- hsa-mir-432
- hsa-mir-27a
- hsa-mir-376a-1
- hsa-mir-362
- hsa-mir-30a
- hsa-mir-186
- hsa-mir-518c
